Transcription factor: PBX1 (PBX homeobox 1)
Species: Homo sapiens
Database: ChEA3 tissue library, prostate
Content: genes co-expressed with the factor in samples of this tissue

Co-expressed genes (300):
PPP1R12B SORBS1 PCSK7 MDM4 STARD9 DMD MACF1 REV3L RORA ARID1B CFLAR NHSL2 FRMD4A AGO3 RP11-9J18.1 ACOT11 PREX2 NPIPB4 PLEKHA5 DIP2C-AS1 ATXN3 SYT2 GTF2IRD2 MPPED2 ABCA6
CARINH SYNPO2 CSPG4P12 TCF4 N4BP2L2 TSSC2 INSYN2A WTIP SYNE1 ZEB1 PARVA MAGI2 SMAD2 ZNF483 BBIP1 ASH1L PGR RABGAP1L LPP VSTM4 MBD5 GOLGA8N UBAP1L NFASC ITGA1
PIEZO2 AL136097.1 MEIS1 SHPRH AC009060.1 ABCA8 ITIH5 ZBTB20 ECHDC2 NOTCH2NLA CACNB2 ZNF333 ERVW-1 C2CD3 ZNF37BP AKR1B15 AC004813.1 KLF8 SYTL4 ARL17B RUNX1T1 CATSPER2 SBF2 SLC8A1 ZNF445
BNC2 SETBP1 AOPEP ODF2L GPRASP1 CCDC125 TPCN2 AF111168.1 RBMS3 ENOSF1 NFIA CSRP1 ZFP14 AC073333.1 ZEB2 HLA-DQA1 ANKRD44 OLA1P3 SVIL ALPK1 NEDD4 LDLRAD4 PTCHD1 ZNF814 PDE5A
CACNA1C POU5F2 VPS13D SLF2 ANKLE1 ABI2 DNHD1 SLFN12L NBPF9 MYO9A ABCA9 TVP23C ZNF562 GSG1 POLR2J3 SHROOM4 ZNF493 LRCH3 NOPCHAP1 TSHZ2 KLRD1 APOL4 BAZ2B LDB3 SMG1P7
ACACB RP11-455G16.1 DRC8 TPM1 PLXDC2 REL LINC02898 HOOK3 NRIP2 FAM241A SYT15 PEAK1 PHLDB1 MAML2 MRTFB HELB RP11-10O17.1 MACROD2 RP11-124L9.2 FGF13 ICA1L MPV17L CARD8 FARP1 ARL10
LRRC37A3 BCO2 SORBS2 KIR3DX1 RP11-568K15.1 AL023806.1 B4GALNT2 SLC2A3 ESRRG ENTPD1 ZNF660 ADCY2 GABPB2 CGNL1 C12orf76 ZNF439 BCAS3 PLA2R1 GOLGA2P5 SCN7A ZNF280D SMG1 AC109486.1 TEX9 GALR1
ASPA ZNF891 ZNF506 ZNF224 MAPK10 NTRK3 AMN1 RPAP2 FBXL20 KYNU RYR3 CLEC2D CHD9 ABCA5 TET2 RIC3 SPATA31G1 MPDZ ACCS ATXN1 IRAG1 LPAL2 CDKL5 MYORG GK5
CEP112 GPM6B IGF1 HMCN1 SSBP2 ZNF33A SMG1P1 PDE6A SFT2D2 NIBAN3 TMEM106A ANKRD36 C4BPB TIAM2 AHNAK ARMCX4 TNS1 ITK TUT4 TACC2 NKTR SECISBP2 CHST12 NUTM2D POGZ
MS4A2 HLA-L ZNF26 STK33 ALG11 CC2D2A COL4A3 ZNF793 GALNT16 CRYBB2P1 WNT2B SLC14A2 CCDC30 RP11-308D16.2 HERC2P9 FRA10AC1 MLYCD NPHP3 PHC3 CYB5R4 CLN5 CFAP70 CCDC122 SZT2 ZMAT1
TNRC6B ZNF470 INTS6 SMG6 GADL1 TTLL3 TPH2 FSIP2 TCAF2 KLHL6 CACNB4 KANSL1 NUTM2B CPED1 ACAP1 AP000347.2 SHC4 CIITA TCTN1 SLC27A5 RP11-437B10.1 ZNF354B LTO1 COL4A4 MYO1F
SCART1 SPDYE16 TET1 ATP9B GAB2 AKAP13 GTF2IRD2B KCNMB1 CRY2 ZSCAN30 ACSM2A TVP23A CRISPLD2 THADA ZNF277 ZNF670-ZNF695 PAPPA SLC35E3 UNC80 PFN1P2 EFHC1 MYOCD LRRN3 LRMDA GSTO2
